Organism: Homo sapiens
Source: Harmonizome dataset HMDB Metabolites of Enzymes
Set type: metabolite
Association: protein-metabolite associations by manual literature curation
Measurement: association by literature curation

Genes (34):
- APOA1 (apolipoprotein A1)
- APOA4 (apolipoprotein A4)
- APOA5 (apolipoprotein A5)
- APOB (apolipoprotein B)
- APOC3 (apolipoprotein C3)
- APOE (apolipoprotein E)
- CD36 (CD36 molecule (CD36 blood group))
- CEL (carboxyl ester lipase)
- CES1 (carboxylesterase 1)
- CETP (cholesteryl ester transfer protein)
- CPT1A (carnitine palmitoyltransferase 1A)
- CPT1B (carnitine palmitoyltransferase 1B)
- CPT2 (carnitine palmitoyltransferase 2)
- DGAT1 (diacylglycerol O-acyltransferase 1)
- DGAT2 (diacylglycerol O-acyltransferase 2)
- LIPA (lipase A, lysosomal acid type)
- LIPC (lipase C, hepatic type)
- LIPE (lipase E, hormone sensitive type)
- LIPF (lipase F, gastric type)
- LIPG (lipase G, endothelial type)
- LPL (lipoprotein lipase)
- MGLL (monoglyceride lipase)
- MOGAT1 (monoacylglycerol O-acyltransferase 1)
- MOGAT2 (monoacylglycerol O-acyltransferase 2)
- MOGAT3 (monoacylglycerol O-acyltransferase 3)
- MTTP (microsomal triglyceride transfer protein)
- P4HB (prolyl 4-hydroxylase subunit beta)
- PLB1 (phospholipase B1)
- PNLIP (pancreatic lipase)
- PNLIPRP1 (pancreatic lipase related protein 1)
- PNLIPRP2 (pancreatic lipase related protein 2 (gene/pseudogene))
- PNPLA3 (patatin like domain 3, 1-acylglycerol-3-phosphate O-acyltransferase)
- PNPLA4 (patatin like domain 4, phospholipase and triacylglycerol lipase)
- SLC27A1 (solute carrier family 27 member 1)

Gene set: TG(20:5(5Z,8Z,11Z,14Z,17Z)/20:3(5Z,8Z,11Z)/o-18:0)
Link: http://www.hmdb.ca/metabolites/HMDB55736
